Organism: Homo sapiens
Source: Enrichr library TargetScan microRNA 2017
Set type: predicted targets of a microRNA
Resource: http://www.targetscan.org/

Genes (1936):
A1CF, AADAC, AADACL3, AAK1, AARD, AARS2, AARSD1, ABCA1, ABCA2, ABCA3, ABCA6, ABCC1, ABCD3, ABCG4, ABHD10, ABHD11, ABHD2, ABHD5, ABI1, ABL1, ABL2, ACAA1, ACACA, ACAD9, ACAP2,
ACBD3, ACSBG1, ACSM2A, ACVR1C, ACVR2B, ADAM12, ADAM22, ADAMTS6, ADAMTSL1, ADAMTSL5, ADCY1, ADCY2, ADCY6, ADCYAP1, ADD1, ADD2, ADGRA1, ADGRD1, ADGRG3, ADGRG5, ADGRL1, ADH5, ADPRH, ADPRS, ADRA2B,
AFF1, AFF4, AGAP3, AGO1, AGO4, AGPAT3, AGPAT4, AHCYL2, AHNAK2, AIFM2, AK2, AK3, AK4, AKAP11, AKAP13, AKAP6, AKIP1, AKR7A2, ALDH1A3, ALDH3A2, ALDH7A1, ALG9, ALPK3, ALS2CL, ALX4,
AMER1, AMMECR1L, AMOTL1, ANAPC16, ANK3, ANKRD20A3P, ANKRD28, ANKRD29, ANKRD6, ANKRD7, ANKS6, ANTXR1, ANXA10, AP1G1, AP5M1, AP5Z1, APBB2, APBB3, APC, APLN, APLP2, APMAP, APOL6, APOLD1, APPBP2,
APPL1, AQP2, AQP7, ARAP2, ARCN1, AREL1, ARFRP1, ARGFX, ARHGAP20, ARHGAP26, ARHGAP30, ARHGAP31, ARHGAP32, ARHGEF12, ARHGEF18, ARIH1, ARK2C, ARK2N, ARL1, ARL2BP, ARL4A, ARL4C, ARMC8, ARNT2, ARSA,
ARSB, ARSJ, ART4, ASAP1, ASAP3, ASB13, ASPH, ASPHD2, ASPNAT, ATAD3A, ATG12, ATG14, ATM, ATP13A3, ATP1A2, ATP2A2, ATP5MC3, ATP5MJ, ATP6V0B, ATP6V0D2, ATP6V1E1, ATP8B4, ATP9A, ATXN1, ATXN1L,
ATXN7, AVPI1, AVPR1A, AXL, B3GNT5, B3GNT9, B4GALT1, B4GALT6, BACE1, BAIAP2, BANK1, BAP1, BARHL2, BAZ1B, BAZ2A, BBX, BCL11A, BCL11B, BCL2L13, BCL7A, BCLAF3, BCOR, BDH2, BEND4, BET1,
BHLHE40, BICD2, BICDL1, BLOC1S3, BMP3, BMS1, BNC2, BNIP3L, BNIP5, BORA, BPGM, BPNT2, BRD4, BRPF1, BRWD1, BRWD3, BSDC1, BTAF1, BTBD3, BTBD9, BTG4, BUD23, C10orf105, C11orf87, C12orf75,
C15orf62, C16orf82, C17orf100, C17orf107, C19orf12, C19orf25, C19orf38, C19orf44, C19orf48P, C1orf115, C1orf21, C1QTNF2, C1QTNF3, C1QTNF7, C22orf46P, C2CD4A, C2orf42, C2orf68, C2orf72, C3orf52, C3orf70, C5AR2, C5orf63, C6orf120, C8orf44-SGK3,
C8orf48, C8orf82, CA5B, CAB39, CACNA1D, CACNA1I, CACNB3, CACNB4, CACNG8, CADM1, CADM3, CALHM2, CAMK2N2, CAMSAP1, CAPN1, CAPN7, CAPRIN1, CARD10, CARD8, CARNS1, CASC3, CASQ2, CBL, CBLL1, CBR4,
CBX2, CBX5, CBY1, CC2D2B, CCDC13, CCDC137, CCDC167, CCDC184, CCDC186, CCDC191, CCDC25, CCDC3, CCDC50, CCDC85B, CCDC93, CCDC9B, CCL22, CCNE2, CCNT2, CCNYL1, CD109, CD22, CD274, CD2BP2, CD302,
CD4, CD80, CD84, CD99, CDC14B, CDC42EP3, CDC42SE1, CDH2, CDH4, CDH6, CDHR1, CDK5R2, CDKAL1, CDKN1A, CDKN1B, CDKN1C, CDON, CDS2, CELF1, CELF5, CEMIP, CEMIP2, CENPF, CEP164, CEP170B,
CEP19, CEP85L, CERS5, CES2, CFAP161, CFAP20DC, CFAP251, CFAP263, CFAP97, CFTR, CHCHD4, CHD7, CHML, CHRM2, CHRNA3, CHST11, CHST6, CHTF8, CHURC1-FNTB, CIMAP3, CISD2, CISD3, CLASP2, CLBA1, CLDN22,
CLEC12B, CLEC2B, CLIC2, CLIC5, CLLU1, CLMN, CLOCK, CLSTN2, CMC4, CMPK1, CMTM4, CMTR2, CNOT6L, CNTN2, CNTNAP2, COL11A2, COL19A1, COL4A3, COL4A4, COLGALT1, COMMD7, COMMD9, COPS6, CORO1C, COX11,
COX15, COX19, CPNE9, CPSF7, CR2, CREB1, CRHR1, CRPPA, CRTAP, CRYZL1, CS, CSGALNACT1, CSNK1G1, CSPP1, CSRNP3, CSRP1, CTDSPL, CTPS1, CTSB, CTSF, CTSV, CWF19L1, CXADR, CXCL10, CXCL12,
CXCL16, CXCR1, CYB561D1, CYB561D2, CYBRD1, CYCS, CYLD, CYP2W1, CYP39A1, CYSLTR2, CYSRT1, CYTH1, DAGLA, DAPK2, DBT, DCAF12, DCAF15, DCAF17, DCAF5, DCAKD, DCC, DCLK1, DCTN4, DCTN5, DCUN1D1,
DCUN1D3, DCUN1D5, DDN, DDR2, DDX3Y, DENND1B, DENND4B, DES, DGKB, DGKE, DGKG, DHCR24, DHODH, DHX15, DHX33, DHX35, DICER1, DIDO1, DIP2C, DIPK1B, DIS3, DLG2, DLG3, DLGAP1, DLL1,
DMP1, DNAJB12, DNAJB4, DNAJC11, DNAJC15, DNAJC16, DNAJC18, DNAJC27, DNAL1, DNALI1, DNHD1, DOCK3, DOCK4, DOK3, DOK6, DPF3, DPH3, DPP9, DPYSL5, DRAXIN, DRC4, DRC8, DSC2, DSG4, DTX4,
DUSP26, DUSP3, DUSP8, DUXA, DYRK1A, DYRK2, E2F3, EBP, ECE1, ECHDC2, EDA, EDEM1, EEF2K, EEFSEC, EEIG2, EEPD1, EFHC1, EFNA1, EFNB1, EFNB2, EGFLAM, EGLN1, EGR4, EHBP1L1, EHD2,
EHD3, EHD4, EHHADH, EIF2S3, EIF4E3, EIF4EBP2, ELAPOR1, ELF3, ELF5, ELFN2, ELL2, ELOVL2, EMCN, EMID1, EMILIN3, EMP2, ENAH, ENTREP3, EPB41, EPG5, EPGN, EPHA1, EPHA10, EPHA3, EPHA7,
EPM2AIP1, EPN3, EPS15, ERAL1, ERAP1, ERBB3, ERCC1, ERCC4, ERI3, ESCO2, ESYT2, ETF1, ETV3L, EXO1, EXOSC1, EYA3, EYS, F2R, F2RL2, FAAP100, FADS2, FAM110B, FAM13A, FAM13B, FAM167A,
FAM168B, FAM169BP, FAM20A, FAM20B, FAM3A, FAM53B, FANCC, FAT2, FAT3, FAT4, FAXC, FBN2, FBXL17, FBXL18, FBXL20, FBXL3, FBXO21, FBXO33, FBXO36, FCRL1, FCRL4, FER1L6, FEZ2, FEZF1, FFAR4,
FGF1, FGF5, FGFBP3, FGFR1, FLT1, FLYWCH1, FMN1, FMNL3, FNBP1L, FNTB, FOXD1, FOXF1, FOXK1, FOXK2, FOXO3, FRA10AC1, FRAS1, FRMD4B, FRYL, FSTL4, FUT9, FXN, GAA, GAB3, GABBR2,
GABPAP1, GABRA4, GABRB2, GABRB3, GABRE, GALE, GALK2, GALNT10, GALNT17, GALR1, GAPT, GAS7, GATAD2A, GATAD2B, GBA1, GCLC, GCNT4, GDA, GDAP1, GDAP2, GDE1, GEMIN7, GFOD1, GGCX, GIGYF1,
GIMAP4, GIMAP6, GINS1, GINS4, GJA3, GJA4, GJC1, GJD3, GLIS2, GLOD5, GLYCTK, GMNC, GMPR2, GNA12, GNAZ, GNL3L, GNMT, GNPNAT1, GOLGA1, GPAT4, GPKOW, GPR107, GPR137C, GPR155, GPR173,
GPR180, GPR39, GPRIN3, GPSM1, GREM1, GRIA1, GRIA3, GRIK3, GRIN2A, GRM6, GSG1, GSG1L, GSTK1, GSTM2, GSTM3, GTF2H5, GTPBP1, GTPBP10, GUCY1A1, H2AJ, H2AZ2, H2BC21, HABP2, HACD2, HAND2,
HARS1, HAUS4, HCN3, HDAC11, HDAC9, HDDC2, HDX, HELZ, HEPACAM, HEPH, HEPHL1, HES2, HES6, HEY2, HHIP, HIC1, HIC2, HIF1AN, HIF3A, HLA-DQB2, HLX, HMGB3, HNF4A, HNF4G, HOGA1,
HOMEZ, HOOK3, HOXB1, HOXB4, HOXC13, HPCAL4, HRH4, HS6ST3, HSD17B13, HSF5, HSP90AA1, HSPA12B, HSPA4L, HTR5A, HTR7, HTRA3, HUNK, HYCC2, IBA57, ID1, IER2, IFFO1, IFFO2, IFITM5, IFNA10,
IFNA16, IFNA17, IFNA2, IFNA21, IFNA4, IFNA8, IFNLR1, IFRD2, IFT54, IGDCC4, IGF1R, IGF2BP1, IGFBP5, IGSF1, IGSF10, IGSF21, IKZF1, IKZF2, IKZF4, IL17RD, IL1RN, IL21R, IL25, IL33R, IMPG1,
INHBA, INHBE, INKA2, INSR, IP6K1, IPO5, IQCJ, IQCN, IRAK1, IRAK3, IRAK4, IRF1, IRF2BP2, IRGQ, ISLR, ITGA2, ITIH5, ITK, ITPR2, ITPRID2, IYD, JAK1, JAKMIP3, JMJD6, JPH4,
KAT14, KAT6A, KATNAL2, KATNIP, KBTBD12, KCNA1, KCNA6, KCNAB2, KCNC1, KCNC2, KCNH1, KCNJ10, KCNJ11, KCNJ12, KCNJ13, KCNJ2, KCNK10, KCNK2, KCNMA1, KCNN1, KCNN3, KCNQ3, KCNT1, KCTD2, KCTD7,
KDM1B, KHNYN, KIAA0513, KIAA1143, KIAA1549, KIAA1671, KIF13B, KIF14, KIF19, KIF1B, KIT, KL, KLC4, KLF12, KLF13, KLHDC7A, KLHL21, KLHL25, KLHL30, KLHL31, KLHL6, KLK10, KLK13, KLK2, KLK3,
KMO, KMT2E, KPNA6, KRAS, KREMEN1, KRT71, KRTAP10-12, KRTAP20-3, KRTCAP3, KSR1, KSR2, KY, L2HGDH, LACC1, LAMC2, LAMTOR5, LANCL1, LARP1, LARP4B, LARS2, LBP, LCE3D, LCE3E, LCOR, LDAH,
LDB3, LDLRAD2, LELP1, LGALS8, LGALSL, LHPP, LHX6, LIMCH1, LIMD2, LINC01565, LINC02693, LINC02902, LINC02913, LINC02915, LMAN2L, LMBR1, LMBRD2, LMLN, LMO2, LMO7, LMOD1, LMOD3, LMX1B, LNPK, LPCAT1,
LPCAT2, LPGAT1, LPIN2, LRATD2, LRCH1, LRP8, LRPPRC, LRRC14, LRRC15, LRRC27, LRRC31, LRRC55, LRRC8A, LRRFIP1, LRTOMT, LSM12, LTBP2, LTK, LTV1, LUC7L, LUZP1, LY75-CD302, LYNX1, LYPD6, LYRM2,
LZTR1, LZTS1, LZTS3, MACC1, MAGEB6, MAGEC2, MALT1, MAN2A2, MAP6, MAP6D1, MAP7D3, MAPK1, MAPK10, MAPK1IP1L, MAPK6, MAPK8IP3, MAPKAPK2, MARCHF5, MARS2, MAST4, MAT2A, MBD1, MBD6, MBL2, MBLAC2,
MBNL3, MBOAT2, MCC, MCF2L, MCFD2, MCUR1, MDGA1, MDGA2, MDM4, MEAK7, MECP2, MED29, MED31, MEF2A, MEF2D, MEGF8, MEOX2, METTL21A, METTL8, MFGE8, MGA, MGAT4A, MGP, MICAL3, MICOS10,
MINAR1, MKI67, MKNK2, MKRN1, MLC1, MLLT6, MMACHC, MMD2, MMP15, MMP19, MMP2, MMS22L, MOB1B, MOB3C, MOB4, MOBP, MOCS1, MOGAT3, MORF4L1, MORN4, MPC2, MPO, MPPED2, MPV17, MPZL1,
MRAP, MRAS, MRGBP, MRI1, MRNIP, MROH1, MRPL22, MRPL24, MRPL30, MRPL43, MRPL58, MRPS14, MRPS25, MRS2, MRTFB, MS4A10, MSR1, MSRB2, MTCH2, MTDH, MTFMT, MTHFR, MTMR4, MTR, MTRF1L,
MTRFR, MTSS2, MUC7, MVB12B, MXD1, MXD4, MXRA7, MYLK3, MYLK4, MYO1B, MYO1C, MYO1E, MYO3A, MYO5A, MYO6, MYO9B, MYOCD, MYSM1, N4BP3, NAA25, NAA30, NAA40, NAALADL1, NABP1, NACC2,
NAGA, NAMPT, NANOS1, NANP, NAPEPLD, NAT9, NAV1, NCAM1, NCDN, NCMAP, NDOR1, NDRG4, NDUFA10, NDUFAF6, NEDD4L, NEMP2, NFASC, NFATC2, NFE2L1, NFIA, NFKBIB, NIBAN1, NIN, NINJ1, NKIRAS1,
NKPD1, NLE1, NMD3, NMNAT2, NOTCH4, NPAS2, NPL, NPLOC4, NPM1, NR1D2, NR3C1, NR3C2, NR4A2, NRBP1, NRIP1, NRL, NSD3, NSL1, NSMF, NSUN4, NT5C1B, NT5C3B, NT5DC3, NTM, NTN1,
NTRK2, NUB1, NUBP1, NUBPL, NUDT19, NUDT4, NUFIP2, NUP50, NUP98, NUTF2, NXPH3, OAS2, ODF2L, ONECUT2, OPA3, OPN1MW, OR2H1, OR2W5, OR51E2, OR7D2, OR9Q1, ORMDL2, ORMDL3, OS9, OVOL1,
P2RY11, P2RY8, PABIR2, PAFAH1B1, PAFAH1B2, PAG1, PAK2, PANK3, PANX2, PAPOLB, PAPOLG, PAPSS2, PARD3B, PARM1, PASD1, PAX6, PAX7, PBOV1, PBX1, PBXIP1, PCDH18, PCDHAC1, PCDHB16, PCNT, PCSK1,
PCSK4, PCSK5, PCSK6, PCYOX1, PDCD1LG2, PDCD6IP, PDE1B, PDE5A, PDE8B, PDLIM4, PDP2, PDPK1, PDPN, PDPR, PDRG1, PDS5A, PDYN, PEAR1, PELI2, PEX19, PFKFB2, PFKFB4, PFN2, PFN4, PGAP4,
PGCKA1, PGM1, PGM2L1, PGRMC2, PHACTR1, PHACTR4, PHC1, PHF13, PHF19, PHF20L1, PHF24, PHF8, PI15, PI4KB, PIEZO2, PIGA, PIGK, PIK3R1, PIM3, PINK1, PIP4K2B, PITPNM3, PITX2, PKD1, PKD1L1,
PKD2L1, PKIB, PLA2G12A, PLA2G2D, PLA2G4E, PLAAT5, PLAC4, PLAGL2, PLAT, PLBD1, PLCB2, PLCB4, PLCG1, PLCXD3, PLD1, PLD6, PLEKHA6, PLEKHA8, PLEKHF2, PLEKHG7, PLET1, PLN, PLPP2, PLPPR2, PLXNB3,
PM20D2, PNLIPRP3, PNMA8B, PNOC, PNPLA4, PODN, POF1B, POFUT1, POLR2J3, POLR2K, POLR3D, POLR3H, POP1, POU2F1, PPAN-P2RY11, PPARD, PPFIA1, PPIL2, PPIL6, PPL, PPM1A, PPM1E, PPP1R37, PPP1R7, PPP1R9A,
PPP2CA, PPP2R5E, PPP6R2, PRAF2, PRAMEF1, PRAMEF13, PRAMEF14, PRAMEF17, PRAMEF18, PRAMEF19, PRAMEF2, PRDM2, PRDX6, PREB, PREPL, PRICKLE2, PRKAB1, PRKAB2, PRKAG3, PRKAR1A, PRKCB, PRKCE, PRKCH, PRKCI, PRKD3,
PRKRIP1, PRLR, PRND, PRPF40A, PRR15L, PRSS12, PRSS23, PRSS33, PRUNE1, PSCA, PSD3, PSIP1, PSMG3, PTAFR, PTAR1, PTBP3, PTGDR2, PTGER2, PTGER3, PTGFRN, PTGR2, PTGR3, PTGS1, PTPMT1, PTPN3,
PTPN5, PTPRB, PTPRF, PTPRG, PTPRT, PURB, PXDN, PXT1, PXYLP1, QKI, QPRT, QSOX2, R3HDM2, RAB13, RAB21, RAB27B, RAB30, RAB36, RAB39B, RAB3B, RAB3D, RAB40B, RAB4A, RAB6A, RAB6B,
RAB6C, RABGAP1, RABGEF1, RABL6, RAD18, RAF1, RAI14, RALBP1, RALGDS, RAP1GAP2, RAPGEF3, RASAL1, RASSF2, RASSF6, RBAK, RBFA, RBFOX1, RBFOX2, RBIS, RBL2, RBM12B, RBM8A, RCBTB2, RCC1, RDH10,
RDH13, REEP1, RGS12, RGS6, RGS7BP, RGS9BP, RHD, RHOBTB3, RHOV, RIC1, RIC8B, RIMKLA, RIMS3, RIMS4, RIOK1, RIPK1, RIPOR1, RIT1, RND1, RND2, RNF11, RNF125, RNF144B, RNF149, RNF170,
RNF180, RNF185, RNF207, RNF213, RNF216, RNF220, RNF26, RNF43, RNPEP, ROBO4, ROCK2, RORA, RPF1, RPGR, RPL27A, RPP25, RPRD1B, RPS6KA3, RPS6KL1, RPTOR, RRP1B, RRP7A, RSL24D1, RTL4, RTN4,
RTN4RL1, RUNX1, RXRA, S100A16, S100B, S100PBP, S1PR2, SACK1A, SAMD12, SAMD5, SANBR, SAP18, SAP30L, SAPCD2, SAR1B, SARM1, SAXO2, SAYSD1, SBF1, SBSPON, SC5D, SCARB1, SCARF1, SCARF2, SCN2A,
SCN2B, SCN3B, SCN4B, SCN5A, SCN9A, SCNM1, SCTR, SCUBE3, SCYL2, SDC3, SDR39U1, SEC14L1, SEC14L2, SEC22A, SEC22C, SEC24A, SEC61A1, SEC62, SECISBP2L, SEL1L, SELENOI, SEMA3C, SEMA3D, SEMA5A, SEMA7A,
SENP5, SENP7, SEPSECS, SERINC5, SERP1, SERPINA1, SERPINB5, SERPINB9, SERTM1, SESN2, SETD3, SF3A3, SFMBT2, SFT2D2, SGK3, SGMS2, SGPL1, SGSM3, SH2D6, SH3BP5L, SH3TC2, SHISA2, SHISA6, SHISA7, SHMT2,
SHOX2, SIAE, SIDT1, SIK2, SIN3B, SIPA1L3, SKI, SKIDA1, SLAMF8, SLC11A2, SLC12A5, SLC12A7, SLC14A1, SLC16A10, SLC16A14, SLC16A7, SLC17A4, SLC17A8, SLC1A1, SLC1A2, SLC22A23, SLC22A31, SLC23A1, SLC24A1, SLC25A20,
SLC25A23, SLC25A34, SLC25A4, SLC25A42, SLC25A53, SLC26A7, SLC28A1, SLC2A1, SLC30A10, SLC30A7, SLC30A8, SLC30A9, SLC31A2, SLC35A3, SLC35D1, SLC35E2A, SLC35F1, SLC36A1, SLC36A4, SLC37A4, SLC38A1, SLC38A2, SLC41A1, SLC45A3, SLC46A3,
SLC47A1, SLC48A1, SLC49A4, SLC5A12, SLC6A15, SLC6A17, SLC6A6, SLC7A2, SLC8B1, SLC9A2, SLC9A8, SLCO2A1, SLCO3A1, SLFN13, SLITRK4, SLITRK6, SMAP2, SMARCA2, SMARCAD1, SMC1A, SMIM15, SMO, SMYD1, SNN, SNPH,
SNX1, SOCS4, SORBS2, SORCS3, SOX11, SOX12, SOX13, SOX21, SOX4, SP1, SP7, SPATA13, SPATA16, SPATA31C1, SPATA31C2, SPATA31D3, SPATA31D4, SPATA6, SPG7, SPIN3, SPN, SPOCK2, SPPL2C, SPRED2, SPRN,
SPRTN, SPRYD3, SPRYD7, SPSB2, SPTBN4, SREK1IP1, SRGAP3, SRL, SRP9, SRRM4, SRSF12, SRSF3, SRSF6, SRXN1, SS18L1, SSR1, SSTR1, SSTR5, ST6GAL2, ST6GALNAC6, ST8SIA3, STAMBP, STAT5A, STEAP2, STEAP4,
STK17A, STK17B, STK35, STK4, STN1, STON1, STPG4, STRA6, STRBP, STRIP2, STS, STX12, STX16, STX17, STX1B, STX3, STX4, STX5, SUCLG2, SUN1, SUV39H1, SUZ12, SV2B, SWAP70, SYDE1,
SYNDIG1, SYNDIG1L, SYNE1, SYNGR1, SYNM, SYNPO, SYNPO2, SYT1, SYT12, SYT13, SYT14, SYT2, SYT8, SYTL3, TAC4, TADA1, TAF5L, TAF8, TANGO2, TBC1D10C, TBC1D17, TBC1D2, TBC1D22B, TBC1D24, TBC1D28,
TBC1D3, TBC1D30, TBC1D3H, TBC1D8B, TBCD, TCAP, TCEANC2, TCF12, TCF24, TCTA, TDP1, TEC, TECPR1, TECRL, TENM1, TENT5C, TET3, TEX101, TFAP4, TFCP2L1, TFDP2, TFF3, TGFBR2, TGM2, TGM5,
THAP3, THBS1, THBS3, THSD4, THY1, TIGD2, TIMM22, TIMP2, TIPE2, TJP2, TKFC, TLE3, TLK1, TLK2, TLL2, TLN2, TLR9, TM4SF18, TMBIM6, TMC8, TMCO1, TMED10, TMEM101, TMEM119, TMEM127,
TMEM132E-DT, TMEM138, TMEM150C, TMEM151B, TMEM168, TMEM169, TMEM182, TMEM184A, TMEM203, TMEM212, TMEM218, TMEM220, TMEM236, TMEM242, TMEM245, TMEM248, TMEM25, TMEM47, TMEM61, TMEM87B, TMEM92, TMIE, TMOD2, TMOD3, TMPRSS13,
TMT1B, TMX3, TNFRSF10D, TNFRSF11A, TNFRSF11B, TNFRSF13C, TNFSF12, TNFSF4, TNFSF8, TNRC6B, TOB1, TOM1L2, TOR1AIP2, TOX2, TP53BP2, TP53INP1, TP63, TPI1, TRAF4, TRAF7, TRAK1, TRAPPC8, TRDN, TREML2, TRIM2,
TRIM22, TRIM24, TRIM25, TRIM32, TRIM35, TRIM37, TRIM44, TRIM55, TRIM58, TRIM67, TRIM9, TRMT9B, TRNAU1AP, TRPM8, TSC1, TSHR, TSHZ2, TSPAN1, TSPAN17, TSPAN2, TSPAN33, TSPAN6, TTC28, TTLL1, TTR,
TTYH1, TUB, TUBA8, TUFT1, TULP3, TVP23B, TVP23C, TXLNA, TXNL4B, TYK2, U2SURP, UAP1L1, UBA2, UBA52, UBA7, UBASH3B, UBE2H, UBE2L6, UBE2QL1, UBE2R2, UBE2V2, UBE2W, UBE2Z, UBE3C, UBIAD1,
UBL4A, UBL7, UBN2, UBQLNL, UBR1, UBR5, UBR7, UBTD1, UBTD2, UBTF, UBXN6, UCHL1, UCHL5, UCK2, UGT3A1, ULK1, ULK3, UMODL1, UMPS, UNC13B, UNC80, UNK, UNKL, UPP2, UQCC1,
UQCRB, URB1, URGCP, URI1, USF3, USH2A, USP12, USP37, USP46, USP6NL, VAMP3, VAPA, VAT1L, VAX1, VCF1, VCP, VDAC1, VEPH1, VEZF1, VIPR2, VNN1, VPS26A, VPS26C, VPS28, VPS37C,
VPS39, VPS4A, VPS53, VRTN, VSTM4, VTI1A, VWA1, VXN, WAC, WASF2, WBP2NL, WDHD1, WDR33, WDR64, WFDC12, WIPF2, WNK3, WNT10A, WNT10B, WNT3A, WNT7B, WSCD2, WWC2, XAF1, XIRP2,
XKR5, XPNPEP2, XPR1, XRN1, XYLB, YIPF6, YPEL1, YPEL4, YRDC, YTHDC1, ZBED4, ZBTB10, ZBTB20, ZBTB21, ZBTB24, ZBTB38, ZBTB41, ZBTB47, ZBTB5, ZBTB6, ZBTB7A, ZBTB7B, ZC3H12B, ZC3H12D, ZC3H4,
ZC3HAV1, ZCCHC14, ZCCHC3, ZCCHC4, ZDHHC22, ZDHHC23, ZDHHC3, ZFAND5, ZFHX2, ZFHX3, ZFP3, ZFYVE1, ZFYVE26, ZFYVE28, ZHX3, ZKSCAN1, ZKSCAN2, ZKSCAN8, ZMIZ2, ZNF100, ZNF106, ZNF117, ZNF155, ZNF185, ZNF2,
ZNF202, ZNF205, ZNF213, ZNF22-AS1, ZNF24, ZNF257, ZNF264, ZNF280B, ZNF286A, ZNF286B, ZNF320, ZNF341, ZNF354C, ZNF397, ZNF430, ZNF445, ZNF451, ZNF490, ZNF506, ZNF512B, ZNF513, ZNF529, ZNF555, ZNF576, ZNF585A,
ZNF585B, ZNF618, ZNF626, ZNF629, ZNF652, ZNF664, ZNF672, ZNF678, ZNF680, ZNF681, ZNF684, ZNF689, ZNF697, ZNF704, ZNF714, ZNF75A, ZNF783, ZNF787, ZNF793, ZNF800, ZNF804A, ZNF81, ZNF829, ZNF831, ZNF862,
ZNF90, ZNF92, ZNRF1, ZNRF3, ZSCAN20, ZSCAN25, ZSCAN30, ZSWIM4, ZSWIM6, ZWILCH, ZYG11B

Gene set: hsa-miR-515-3p
